GO term: NADPH binding
Species: Macaca mulatta
Database: Gene Ontology annotations
Description: Binding to the reduced form, NADPH, of nicotinamide-adenine dinucleotide phosphate, a coenzyme involved in many redox and biosynthetic reactions.
Identifier: GO:0070402
Synonyms: NADP (reduced) binding; reduced NADP binding; reduced nicotinamide adenine dinucleotide phosphate binding
Parent terms: is a anion binding; is a NADP binding
Aspect: molecular function
Evidence codes: IBA biological aspect of ancestor; IEA electronic annotation

Genes annotated directly (1):
- QDPR (quinoid dihydropteridine reductase): enables, IBA

Genes annotated directly: enables, IEA (11):
CBR4 CYBB DECR1 DUOX1 DUS2 GRHPR HMGCR KCNAB1 LBR MTRR NDOR1
